Gene set: TOP1
Organism: Homo sapiens
Source: Harmonizome dataset Hub Proteins Protein-Protein Interactions
Set type: hub protein
Association: protein-hub protein associations from aggregated protein-protein interaction data
Measurement: association by data aggregation
topoisomerase (DNA) I. This gene encodes a DNA topoisomerase, an enzyme that controls and alters the topologic states of DNA during transcription. This enzyme catalyzes the transient breaking and rejoining of a single strand of DNA which allows the strands to pass through one another, thus altering the topology of DNA. This gene is localized to chromosome 20 and has pseudogenes which reside on chromosomes 1 and 22. [provided by RefSeq, Jul 2008] (NCBI Entrez Gene Database, 7150)
Link: http://www.ncbi.nlm.nih.gov/gene/7150

Genes (107):
- ABL1 (ABL proto-oncogene 1, non-receptor tyrosine kinase)
- ACO1 (aconitase 1)
- ALK (ALK receptor tyrosine kinase)
- ALYREF (Aly/REF export factor)
- APLF (aprataxin and PNKP like factor)
- AQP9 (aquaporin 9)
- BTBD1 (BTB domain containing 1)
- BTBD2 (BTB domain containing 2)
- CASP3 (caspase 3)
- CASP6 (caspase 6)
- CDK1 (cyclin dependent kinase 1)
- CDKN2A (cyclin dependent kinase inhibitor 2A)
- CDT1 (chromatin licensing and DNA replication factor 1)
- CHTF18 (chromosome transmission fidelity factor 18)
- CLPB (ClpB family mitochondrial disaggregase)
- CSNK2A1 (casein kinase 2 alpha 1)
- CSNK2A2 (casein kinase 2 alpha 2)
- DDX17 (DEAD-box helicase 17)
- DDX21 (DExD-box helicase 21)
- DDX23 (DEAD-box helicase 23)
- DDX5 (DEAD-box helicase 5)
- DDX50 (DExD-box helicase 50)
- DDX52 (DExD-box helicase 52)
- DHX9 (DExH-box helicase 9)
- DNAJB1 (DnaJ heat shock protein family (Hsp40) member B1)
- DNAJC24 (DnaJ heat shock protein family (Hsp40) member C24)
- EFTUD2 (elongation factor Tu GTP binding domain containing 2)
- ELAVL1 (ELAV like RNA binding protein 1)
- ESR1 (estrogen receptor 1)
- EXOSC10 (exosome component 10)
- FBL (fibrillarin rRNA 2'-O-methyltransferase)
- FSHR (follicle stimulating hormone receptor)
- GABARAP (GABA type A receptor-associated protein)
- GABARAPL1 (GABA type A receptor associated protein like 1)
- GABARAPL2 (GABA type A receptor associated protein like 2)
- H1-10 (H1.10 linker histone)
- H1-2 (H1.2 linker histone, cluster member)
- H1-3 (H1.3 linker histone, cluster member)
- H2BC10 (H2B clustered histone 10)
- HNRNPA1 (heterogeneous nuclear ribonucleoprotein A1)
- HNRNPA2B1 (heterogeneous nuclear ribonucleoprotein A2/B1)
- HNRNPA3 (heterogeneous nuclear ribonucleoprotein A3)
- HNRNPC (heterogeneous nuclear ribonucleoprotein C)
- HNRNPF (heterogeneous nuclear ribonucleoprotein F)
- HNRNPK (heterogeneous nuclear ribonucleoprotein K)
- HNRNPL (heterogeneous nuclear ribonucleoprotein L)
- HNRNPR (heterogeneous nuclear ribonucleoprotein R)
- HNRNPU (heterogeneous nuclear ribonucleoprotein U)
- INSL5 (insulin like 5)
- JUN (Jun proto-oncogene, AP-1 transcription factor subunit)
- MACROH2A1 (macroH2A.1 histone)
- MGMT (O-6-methylguanine-DNA methyltransferase)
- MKI67 (marker of proliferation Ki-67)
- MYC (MYC proto-oncogene, bHLH transcription factor)
- NABP1 (nucleic acid binding protein 1)
- NAT10 (N-acetyltransferase 10)
- NAT8B (N-acetyltransferase 8B (putative, gene/pseudogene))
- NCOA6 (nuclear receptor coactivator 6)
- NHP2 (NHP2 ribonucleoprotein)
- NONO (non-POU domain containing octamer binding)
- NOP2 (NOP2 nucleolar protein)
- NOP56 (NOP56 ribonucleoprotein)
- NPM1 (nucleophosmin 1)
- NUCLEOLIN (nucleolin multifunctional protein)
- PA2G4 (proliferation-associated 2G4)
- PARP1 (poly(ADP-ribose) polymerase 1)
- PITX2 (paired like homeodomain 2)
- PMS1 (PMS1 homolog 1, mismatch repair system component)
- PRKCA (protein kinase C alpha)
- PRKDC (protein kinase, DNA-activated, catalytic subunit)
- PRPF8 (pre-mRNA processing factor 8)
- PWP2 (PWP2 small subunit processome component)
- RBM25 (RNA binding motif protein 25)
- RBM39 (RNA binding motif protein 39)
- RFC1 (replication factor C subunit 1)
- RFC3 (replication factor C subunit 3)
- RFC4 (replication factor C subunit 4)
- RFC5 (replication factor C subunit 5)
- RO60 (Ro60, Y RNA binding protein)
- RPL21 (ribosomal protein L21)
- RPL7A (ribosomal protein L7a)
- RRP1B (ribosomal RNA processing 1B)
- SF3B1 (splicing factor 3b subunit 1)
- SFPQ (splicing factor proline and glutamine rich)
- SMAD2 (SMAD family member 2)
- SNRNP200 (small nuclear ribonucleoprotein U5 subunit 200)
- SNRPA1 (small nuclear ribonucleoprotein polypeptide A')
- SPSB1 (splA/ryanodine receptor domain and SOCS box containing 1)
- SRSF1 (serine and arginine rich splicing factor 1)
- SRSF11 (serine and arginine rich splicing factor 11)
- SUMO1 (small ubiquitin like modifier 1)
- SUPT16H (SPT16 homolog, facilitates chromatin remodeling subunit)
- TAL1 (TAL bHLH transcription factor 1, erythroid differentiation factor)
- TBL3 (transducin beta like 3)
- TCOF1 (treacle ribosome biogenesis factor 1)
- TDP1 (tyrosyl-DNA phosphodiesterase 1)
- TOP1 (DNA topoisomerase I)
- TOP2A (DNA topoisomerase II alpha)
- TOP2B (DNA topoisomerase II beta)
- TOPBP1 (DNA topoisomerase II binding protein 1)
- TOPORS (TOP1 binding arginine/serine rich protein, E3 ubiquitin ligase)
- TP53 (tumor protein p53)
- TRIM21 (tripartite motif containing 21)
- TYR (tyrosinase)
- UBE2I (ubiquitin conjugating enzyme E2 I)
- WDR36 (WD repeat domain 36)
- ZPR1 (ZPR1 zinc finger)
